blastocyst formation
Bos taurus, Gene Ontology annotations

The initial formation of a blastocyst from a solid ball of cells known as a morula.

Identifier: GO:0001825
Parent terms: is a anatomical structure formation involved in morphogenesis; part of blastocyst development
Child terms with annotated genes: inner cell mass cell differentiation (1); trophectodermal cell differentiation (5)
Aspect: biological process
Evidence codes: IDA direct assay; ISS sequence or structural similarity

Genes annotated directly (3):
- PRL (prolactin): involved in, IDA PMID:25212395
- WDR74 (WD repeat domain 74): involved in, ISS
- ZP3 (zona pellucida glycoprotein 3): involved in, ISS

Further genes annotated to more specific terms (6):
CNOT2, CNOT1, HAND1, CNOT3, TFAP2C, HOPX
